# developmental and epileptic encephalopathy 99

Organism: Xenopus tropicalis
Source: Alliance of Genome Resources disease annotations
Evidence codes: IEA electronic annotation

A developmental and epileptic encephalopathy characterized by onset of seizures in early childhood that has material basis in heterozygous mutation in the ATP1A3 gene on chromosome 19q13.

Associated genes (1):
- atp1a3 (ATPase, Na+/K+ transporting, alpha 3 polypeptide): implicated via orthology, IEA based on ATP1A3 (Hsa)

Identifier: DOID:0070385
Synonyms: DEE99; early infantile epileptic encephalopathy 99
Parent terms: is a autosomal dominant disease; is a developmental and epileptic encephalopathy
